Organism: Homo sapiens
Source: Enrichr library CM4AI U2OS Protein Localization Assemblies
Set type: subunits of a protein complex or assembly
Resource: https://cm4ai.org/

Genes (36):
ZAR1L, AKAP5, STRIP1, HMMR, KCNQ5, CIZ1, BACH2, N4BP2, KANK3, STRN3, DYNC1I2, MAFF, GLCCI1, DNAL4, TLK1, STRN4, FAM117B, KANK2, AMOT, STRN, DYNLL1, PRKX, CCSER2, ATMIN, CTTNBP2,
AKAP9, SECISBP2L, NANOS1, PDZRN3, DYNC1LI1, TAOK2, BLTP3B, MAGED4, RCOR3, AMOTL1, STK24

Gene list: CYTOSKELETAL ORGANIZATION AND INTRACELLULAR TRANSPORT REGULATION
